Organism: Mus musculus
Source: MSigDB 2026.2.Mm, GO biological process

Members (67):
Ager, Bcl3, Btk, Cd274, Cd28, Cd40lg, Cd46, Cd47, Cd83, Cd84, Clec7a, Dll1, Epx, F2rl1, Fcer1g, Fcgr2b, Foxp3, Gdnf, Hgf, Hmgb1, Hspd1, Ido1, Il12b, Il13, Il20rb,
Il21, Il23a, Il23r, Il4, Il6, Inava, Irf4, Isg15, Jak3, Lgals9, Lilra5, Mir98, Nod2, Pdcd1lg2, Pibf1, Plcg2, Prg2, Prkcz, Psg18, Ptger2, Ptger4, Pycard, Rad21, Rbm47, Sash3,
Stat3, Syk, Thbs1, Tigit, Tlr2, Tlr4, Tlr9, Tnfrsf21, Tnfrsf9, Tnfsf4, Trem2, Trib2, Tslp, Tusc2, Tyrobp, Vsir, Xcl1

Gene set: GOBP_INTERLEUKIN_10_PRODUCTION
interleukin-10 production
Exact source: GO:0032613
